# Autophagosome membrane

Organism: Homo sapiens
Source: Enrichr library Jensen COMPARTMENTS
Set type: proteins located in a subcellular compartment
Resource: http://compartments.jensenlab.org/

Genes (27):
ATG14 ATG16L1 ATG16L2 ATG9A CALCOCO2 E9PJC4 ENTPD4 GABARAP GABARAPL1 GABARAPL2 GABARAPL3 IRGM MAP1LC3A MAP1LC3B MAP1LC3B2 MAP1LC3C RAB7A SH3GLB1 SNAP29 STX17 TECPR1 TM9SF1 TMEM74 ULK1 VMP1
WDFY3 WIPI1
